GO term: transcription corepressor activity
Species: Danio rerio
Database: Gene Ontology annotations
Description: A transcription coregulator activity that represses or decreases the transcription of specific gene sets via binding to a DNA-binding transcription factor at a specific genomic locus, either on its own or as part of a complex. Corepressors often act by altering chromatin structure and modifications. For example, one class of transcription corepressors modifies chromatin structure through covalent modification of histones. A second class remodels the conformation of chromatin in an ATP-dependent fashion. A third class modulates interactions of DNA-bound DNA-binding transcription factors with other transcription coregulators.
Identifier: GO:0003714
Synonyms: transcription co-repressor activity
Parent terms: is a transcription coregulator activity
Aspect: molecular function
Evidence codes: IBA biological aspect of ancestor; IDA direct assay; IEA electronic annotation; IMP mutant phenotype; ISO sequence orthology; ISS sequence or structural similarity; TAS traceable author statement

Genes annotated directly (10):
- ccnd1 (cyclin D1): enables, ISS
- cry1a (cryptochrome circadian regulator 1a): enables, IDA (directly negatively regulates DNA-binding transcription activator activity, RNA polymerase II-specific) PMID:29447387
- daxx (death domain associated protein): enables, IDA PMID:25862973
- hdac1 (histone deacetylase 1): enables, IDA (part of negative regulation of transcription by RNA polymerase II; directly negatively regulates transcription corepressor activity) PMID:31091225; IMP (part of negative regulation of transcription by RNA polymerase II; directly negatively regulates transcription corepressor activity) PMID:31091225
- hdac3 (histone deacetylase 3): enables, ISS
- ncor1 (nuclear receptor corepressor 1): enables, IBA; IEA
- ncor2 (nuclear receptor corepressor 2): enables, IBA; IEA
- ripply3 (ripply transcriptional repressor 3): enables, TAS PMID:31091225; ISO PMID:31091225
- tle3a (TLE family member 3, transcriptional corepressor a): enables, ISS; IBA
- wtip (WT1 interacting protein): enables, ISS; IBA

Genes annotated directly: enables, IEA (17):
- cbfa2t2 (CBFA2/RUNX1 partner transcriptional co-repressor 2)
- cbfa2t3 (CBFA2/RUNX1 partner transcriptional co-repressor 3)
- ctbp1l (C-terminal binding protein 1-like)
- ctbp2a (C-terminal binding protein 2a)
- ctbp2l (C-terminal binding protein 2, like)
- kdm1a (lysine demethylase 1a)
- phf12a (PHD finger protein 12a)
- runx1t1 (RUNX1 partner transcriptional co-repressor 1)
- sfmbt1 (Scm like with four mbt domains 1)
- sfmbt2 (Scm like with four mbt domains 2)
- si:ch1073-335m2.2 (si:ch1073-335m2.2)
- si:ch211-194k22.8 (si:ch211-194k22.8)
- sin3aa (SIN3 transcription regulator family member Aa)
- sin3ab (SIN3 transcription regulator family member Ab)
- spen (spen family transcriptional repressor)
- tbl1x (transducin beta like 1 X-linked)
- zmynd11 (zinc finger, MYND-type containing 11)

Genes annotated directly: enables, IBA (40):
parp9, mideasb, mta1, bcor, casp8ap2, fhl2b, nr0b2a, bcl3, irf2bp2b, parp142.2, irf2bp1, mybbp1a, rerea, ajuba, yap1, parp10, zfpm2a, mier1b, parp14rs2.1, cabin1, tle3b, rcor2, prkcbp1l, mier3a, kctd15b,
n4bp2l2, mta2, kctd15a, cdyl, irf2bp2a, mideasa, bcorl1, mier2, tob2, sap30l, rcor3, mier3b, lmcd1, rereb, parp14rs1

Genes annotated directly: enables, IEA; IBA (5):
cirsr, phf12b, scai, tbl1xr1a, tbl1xr1b
